chloramphenicol
Homo sapiens, DSigDB

Evidence: approved drug, ChEMBL activity

Targets (1):
- ALDH1A1 (aldehyde dehydrogenase 1 family member A1): Potency 14125.4 nM
